Antley-Bixler syndrome with disordered steroidogenesis
Mus musculus, Alliance of Genome Resources disease annotations

An Antley-Bixler syndrome that is characterized at birth or prenatally by malformations and deformities affecting the majority of the skeleton and other areas of the body with autosomal recessive inheritance of the FGFR2 gene.

Identifier: DOID:0050462
Synonyms: ABS1; Antley-Bixler syndrome, autosomal dominant; Antley-Bixler syndrome like phenotype with disordered steroidogenesis; Antley-Bixler Syndrome with Genital Anomalies and Disordered Steroidogenesis; Congenital Adrenal Hyperplasia Due To Apparent Combined P450c17 and P450c21 Deficiency; POR deficiency
Parent terms: is a autosomal recessive disease; is a Antley-Bixler syndrome; is a Urogenital Abnormalities
Evidence codes: IEA electronic annotation

Associated genes (1):
- Por (cytochrome p450 oxidoreductase): implicated via orthology, IEA based on POR (Hsa)
